GO term: negative regulation of membrane potential
Species: Mus musculus
Database: Gene Ontology annotations
Description: Any process that stops, prevents, or reduces the frequency, rate or extent of establishment or extent of a membrane potential, the electric potential existing across any membrane arising from charges in the membrane itself and from the charges present in the media on either side of the membrane.
Identifier: GO:0045837
Synonyms: down regulation of membrane potential; down-regulation of membrane potential; downregulation of membrane potential; reduction of membrane potential
Parent terms: is a regulation of membrane potential
Child terms with annotated genes: negative regulation of mitochondrial membrane potential (14)
Aspect: biological process
Evidence codes: IEA electronic annotation; ISO sequence orthology; ISS sequence or structural similarity

Genes annotated directly (1):
- Bnip3 (BCL2/adenovirus E1B interacting protein 3): involved in, ISS; IEA; ISO

Genes annotated directly: involved in, ISO (4):
- Il1rn (interleukin 1 receptor antagonist)
- Il6 (interleukin 6)
- Ltf (lactotransferrin)
- Ptn (pleiotrophin)

Further genes annotated to more specific terms (13):
Arl6ip5, Bnip3l, Mtch2, Adcy10, Mapt, Prkce, Pmaip1, Bax, Rnf122, Prelid1, Slc25a27, Pip5kl1, Trpv1
